Organism: Rattus norvegicus
Source: Rat Genome Database disease ontology annotations
Evidence codes: ISO sequence orthology

Genes annotated directly (1):
- Lmna (lamin A/C): ISO from OMIM; ISO from ClinVar PMID:10080180

Disease: autosomal recessive Emery-Dreifuss muscular dystrophy 3
An Emery-Dreifuss muscular dystrophy that has material basis in an autosomal recessive mutation of the LMNA gene on chromosome 1q22.
Identifier: DOID:0070248
Synonyms: atypical Emery-Dreifuss muscular dystrophy, autosomal recessive; EDMD3
Parent terms: is a autosomal recessive disease; is a Autosomal Emery-Dreifuss Muscular Dystrophy
